Organism: Homo sapiens
Source: MSigDB 2026.2.Hs, GO molecular function

Members (152):
AADAC, AADACL2, AADACL3, AADACL4, AARS1, AARS2, AARSD1, ABHD1, ABHD10, ABHD11, ABHD12, ABHD12B, ABHD15, ABHD16A, ABHD16B, ABHD2, ABHD3, ABHD4, ABHD5, ABHD6, ABHD8, ACHE, ADPRS, ADTRP, AIG1,
ALDH2, AOAH, APMAP, ASPG, BCHE, BPHL, CA1, CA2, CEL, CES1, CES2, CES3, CES4A, CES5A, DAGLA, DAGLB, DDHD1, DDHD2, DGAT1, DPH7, DTD1, DTD2, ENPP2, EPHX1, ESD,
ETF1, FAAH, GDE1, GDPD1, GDPD3, H6PD, IARS1, IARS2, LARS1, LARS2, LCAT, LDAH, LGALS13, LIPA, LIPC, LIPE, LIPF, LIPG, LIPH, LIPI, LIPJ, LIPK, LIPM, LIPN, LPL,
LYPLA1, LYPLA2, LYPLAL1, MACROD1, MACROD2, MGLL, MRPL58, MTRFR, NCEH1, NDST1, NDST2, NDST3, NDST4, NOTUM, OARD1, OC90, OVCA2, PAFAH1B2, PAFAH1B3, PAFAH2, PGAP6, PGLS, PLA1A, PLA2G10, PLA2G12A,
PLA2G12B, PLA2G15, PLA2G1B, PLA2G2A, PLA2G2C, PLA2G2D, PLA2G2E, PLA2G2F, PLA2G3, PLA2G4A, PLA2G4B, PLA2G4C, PLA2G4D, PLA2G4E, PLA2G4F, PLA2G5, PLA2G6, PLA2G7, PLAAT1, PLAAT2, PLAAT3, PLAAT4, PLAAT5, PLB1, PNLIP,
PNLIPRP1, PNLIPRP2, PNLIPRP3, PNPLA2, PNPLA3, PNPLA4, PNPLA5, PNPLA6, PNPLA7, PNPLA8, PON1, PON2, PON3, PPME1, PRDX6, PROCA1, PRORSD1P, PTRH1, PTRH2, PTRHD1, RGN, RPE65, SIAE, TARS2, TNFAIP6,
VARS1, VARS2

Set: GOMF_CARBOXYLIC_ESTER_HYDROLASE_ACTIVITY
carboxylic ester hydrolase activity
Exact source: GO:0052689
